ganglioside GM1 transport to membrane
Homo sapiens, Gene Ontology annotations

The directed movement of ganglioside GM1 to membrane.

Identifier: GO:1905572
Parent terms: is a ceramide transport; is a glycolipid transport; is a carboxylic acid transport; is a localization within membrane
Aspect: biological process
Evidence codes: IDA direct assay

Genes annotated directly (1):
- PSAP (prosaposin): involved in, IDA PMID:1454804
